Organism: Mus musculus
Source: TransmiR v3, ChIP-seq

Level 1: binding at a predicted promoter (20):
mmu-mir-5615-1 mmu-mir-1946b mmu-mir-12191 mmu-mir-1970c mmu-mir-5620 mmu-mir-12197 mmu-mir-107 mmu-mir-5627 mmu-mir-12180 mmu-mir-6899 mmu-mir-7655 mmu-mir-5098 mmu-mir-6541 mmu-mir-6236 mmu-mir-8098 mmu-mir-12192 mmu-mir-1970b mmu-mir-101c mmu-mir-5119 mmu-mir-688

Level 2: binding at a promoter supported by high-throughput data (87):
- mmu-let-7a-1
- mmu-let-7d
- mmu-let-7f-1
- mmu-mir-1191a
- mmu-mir-1291
- mmu-mir-186
- mmu-mir-1892
- mmu-mir-1893
- mmu-mir-191
- mmu-mir-1927
- mmu-mir-1929
- mmu-mir-1930
- mmu-mir-1938
- mmu-mir-193a
- mmu-mir-1942
- mmu-mir-1981
- mmu-mir-1982
- mmu-mir-207
- mmu-mir-29b-2
- mmu-mir-29c
- mmu-mir-3060
- mmu-mir-3064
- mmu-mir-3067
- mmu-mir-3076
- mmu-mir-3077
- mmu-mir-3084-2
- mmu-mir-30c-1
- mmu-mir-30e
- mmu-mir-320
- mmu-mir-331
- mmu-mir-345
- mmu-mir-3473e
- mmu-mir-3473g
- mmu-mir-3535
- mmu-mir-425
- mmu-mir-491
- mmu-mir-5101
- mmu-mir-5122
- mmu-mir-5130
- mmu-mir-5133
- mmu-mir-5618
- mmu-mir-6371
- mmu-mir-6400
- mmu-mir-6407
- mmu-mir-677
- mmu-mir-6901
- mmu-mir-6904
- mmu-mir-6910
- mmu-mir-6925
- mmu-mir-6945
- mmu-mir-6953
- mmu-mir-6958
- mmu-mir-6959
- mmu-mir-6964
- mmu-mir-6979
- mmu-mir-6996
- mmu-mir-6997
- mmu-mir-6998
- mmu-mir-7019
- mmu-mir-7021
- mmu-mir-7026
- mmu-mir-7036b
- mmu-mir-7041
- mmu-mir-7046
- mmu-mir-706
- mmu-mir-7071
- mmu-mir-7079
- mmu-mir-7082
- mmu-mir-7090
- mmu-mir-7116
- mmu-mir-7219
- mmu-mir-7238
- mmu-mir-744
- mmu-mir-761
- mmu-mir-7650
- mmu-mir-7661
- mmu-mir-7663
- mmu-mir-7665
- mmu-mir-7670
- mmu-mir-7672
- mmu-mir-7674
- mmu-mir-7675
- mmu-mir-7682
- mmu-mir-7a-1
- mmu-mir-8092
- mmu-mir-8097
- mmu-mir-8114

Transcription factor: Ctbp2 (C-terminal binding protein 2)
